Organism: Homo sapiens
Source: Enrichr library Rummagene signatures
Set type: gene sets mined from supplementary tables of open-access papers
Resource: https://rummagene.com/

Labelled down (10):
CDCA2 DCBLD1 GARIN1B JADE1 MYO5C NECAP2 NEO1 NIF3L1 RRM2 WDHD1

Gene set: PMC3145766-pone.0022856.s007.xlsx-Down-reg-overrep-bp-BINGO-Unnamed 118
Study: PMC3145766
